Organism: Rattus norvegicus
Source: Gene Ontology annotations
Aspect: biological process
Evidence codes: ISO sequence orthology

Genes annotated directly (1):
- Bcor (BCL6 co-repressor): involved in, ISO

Further genes annotated to more specific terms (3):
Wnt8a, Nodal, Shh

GO term: specification of axis polarity
The pattern specification process in which the polarity of a body or organ axis is established and maintained.
Identifier: GO:0065001
Parent terms: is a pattern specification process; part of axis specification
Child terms with annotated genes: polarity specification of anterior/posterior axis (2); polarity specification of proximal/distal axis (2)
